Organism: Homo sapiens
Source: ChEA3 tissue library, brain
Content: genes co-expressed with the factor in samples of this tissue

Co-expressed genes (300):
AP000925.2 RP3-382I10.3 RBM22P4 KRT18P35 KRT8P20 CNTNAP5 CTD-2298J14.1 ARID1B RP11-1060J15.5 RP11-460E7.9 DPPA5P1 RP11-15J10.9 AC128677.3 AC068287.1 ZNF75D ZNF331 ZNF101P2 PHC1 RPL21P121 RP11-299A16.1 ZNF767P OR2M3 MORF4L1 RPL7AP65 L3MBTL1
INSR AL355480.4 TRBV26 MYLKP1 BRS3 AC092646.2 ZSCAN30 HSPE1P11 ESR2 ZNF286B RP11-151G12.2 AC023491.2 RPS3AP50 RP11-109N23.5 TRO PHIP RP11-526A4.1 OTOR M1AP C3orf70 H3-3B TRPC1 STRCP1 RP4-635E18.9 STMN1
CFAP99 DPYSL2 UBA6 RP5-1120P11.4 NFIB NFIA ANKRD10 TIGD1 CERKL BNIP3L TADA1 TCF4 CREB5 SGCD KLHL28 RP11-417N10.5 RAP2C RP11-96J19.4 POGZ EIF4EP1 TUBA1A MFAP3 MZB1 RP11-568K15.1 FCRL1
SULT1C5P MTCO3P23 ALPK1 RP11-974F13.5 RP11-381E24.4 RP11-467H10.1 NAV1 TCAF1P1 AC133644.3 RP11-749H20.3 ZFP14 RP11-616K22.1 RP11-305O4.2 PLCL2 DMTF1 ZNF644 ZNF530 TRIM6-TRIM34 GLIPR1L1 TEX56P ZNF624 AKR1B15 RALGAPA2 TP53BP1 AC019178.2
OSGEP ADAMTS7P1 HSD17B2 SUMO1P2 ZNF638 VTA1 EFCAB6 ATOSA RP4-669L17.8 POTEC RP11-455G16.1 AC124914.3 AL513412.1 PSME1 PRKD3 KRT75 RP11-406H23.5 ZNF518B FBXO4 AASDH TECRL RP11-572P18.1 RAD51B BEST4 KAT6B
ZNF451 CYP4A11 KRT8P24 VDAC3 GLYATL1P2 ZNF233 SYCP1 RP11-574M7.1 OR6W1P ADNP BTBD18 KCNRG TIMD4 KNTC1 MTPAP NDST4 ZBTB1 TRIM31 RP11-160N1.11 CDIN1 AC012493.1 RIMKLB POGLUT1 DDX5 TMEM163
DHDDS SPANXN1 RND3 ACSM6 IVNS1ABP TRPM8 EYA3 IGFL4 ARNT RP11-569A2.2 SYNE3 PSMB5 PPIP5K2 CPN2 CATSPERQ PARP15 TPH2 ADGRD1 SLC22A25 RP11-1070B7.3 RP11-673C5.1 MAP1B RP11-98J23.2 RANBP10 RP11-369K16.1
MIA-RAB4B SSBP2 HSBP1P1 HIGD1AP16 MTND3P8 TOB1 GUSBP4 RP11-153M7.3 CFAP69 TMEM33 ACSM2B NBPF14 ZNF559 ABCA17P PRDM14 ARRDC3 AP002962.1 ZNF286A ZNF484 FOXG1 CIART RP11-460G11.2 NXNL2 MIA ARHGAP15
MIA2 TPRXL LDLRAD1 AZIN1 CNOT9 RP1-76C18.1 SPDYE18 CALM2 SPDYE8 PPP1R12A CERS6 BHMT2 LDHAL6CP CCL3L1 ANKRD20A19P PAICSP3 RDH16 LYL1 GSTA4 AC006116.27 TTC3 DHX33 CFHR3 GSG1 GLYATL1
RPL7P18 ZNF542P ALG1L13P C6orf62 BCAS3 ERVW-1 PPIEL RPL31P58 ECI2 ZNF436 REV3L FAM111A SLC22A2 RP11-484L7.2 MCOLN3 RC3H1 SOX9 MAPK1IP1L OR8F1P LL0XNC01-240C2.1 GADL1 OR7E47P OGT SPRY3 ZNF292
XX-CR54.1 CATSPERB RBPJ ACSM2A RP11-12A20.7 SYNE2 RP11-157L3.11 HSPA8P19 RPL18P10 BCL11A DMRT3 NUP210L RP11-115A14.1 RBM4 GPRASP3 ANGPTL1 ADGRE2 G6PC1 PRR34 SLC4A8 HSF2 MIR9-1HG AC011380.8 C9orf78 C12orf60
DNAJA1 TNFRSF9 RP11-756A22.7 UBR5 CEP68 TSC22D2 LDHB LILRB4 LINC02898 ZNF264 TSC1 PTPRG ORC4 RP11-119H12.3 AL365202.1 KCNE4 FKBP7 ADH4 ZNF781 CYSLTR2 SIM1 ZC3H11D CHURC1-FNTB LHX2 CNTRL

Transcription factor: ZNF34 (zinc finger protein 34)
